Organism: Homo sapiens
Source: Alliance of Genome Resources disease annotations
Evidence codes: IAGP association of genotype and phenotype

Associated genes (1):
- PDE3A (phosphodiesterase 3A): implicated, IAGP

Disease: hypertension and brachydactyly syndrome
A syndrome characterized by brachydactyly type E, severe salt-independent but age-dependent hypertension, an increased fibroblast growth rate, neurovascular contact at the rostral-ventrolateral medulla, altered baroreflex blood pressure regulation, and increased risk of stroke when untreated that has material basis in heterozygous mutation in PDE3A on 12p12.2.
Identifier: DOID:0111247
Synonyms: Bilginturan brachydactyly; Bilginturan syndrome; BRACHYDACTYLY-ARTERIAL HYPERTENSION SYNDROME; brachydactyly type E with short stature and hypertension; brachydactyly with hypertension; HTNB
Parent terms: is a brachydactyly; is a autosomal dominant disease; is a hypertension; is a syndrome
